Organism: Mus musculus
Source: singleCellBase
Tissue: Spleen

Markers, PMID 32150623 (1):
Klrg1

Cell type: Trib1 cko cells, Spleen
Papers: Trib1 regulates T cell differentiation during chronic infection by restraining the effector program
